microRNA set: EIF6
Species: Homo sapiens
Database: miEAA, NPInter mature

microRNAs (12):
hsa-miR-1228-3p, hsa-miR-198, hsa-miR-30c-1-3p, hsa-miR-30c-2-3p, hsa-miR-455-3p, hsa-miR-520a-3p, hsa-miR-525-3p, hsa-miR-551a, hsa-miR-551b-5p, hsa-miR-588, hsa-miR-665, hsa-miR-711
